Transcription factor: HOMEZ (homeobox and leucine zipper encoding) (part 1 of 3)
Species: Homo sapiens
Database: TFLink, small- and large-scale evidence

Targets (7603):
DGAT2, SH2D3C, CERS5, TMED3, KRTAP5-7, THAP11, MXI1, TMTC2, POLR2D, SLC17A2, OPN5, COMT, NBEAL1, ATP13A4, TRIP12, NR1I3, CRAMP1, C14orf119, HAVCR2, ETAA1, ZNF599, TMEM198, LTBP1, PDE5A, DAZAP1,
NDUFAF1, AP5Z1, CHORDC1, APMAP, DBF4, ZNF486, VWA7, TOP6BL, ZNF721, SPCS1, HIF1AN, SRGAP2, SAMD4B, UNG, GHITM, SLC41A2, ACSS2, TMEM63B, VEGFB, RCC1L, UBE2W, SEPTIN11, ICE1, RIMKLA, TUT1,
IQSEC1, CCDC183, CTSA, CSNK1D, SMYD5, EPHX1, TRMT61B, PELI3, TERF1, YIF1A, ANKIB1, NOP9, SDHC, TSPAN8, TUFT1, RUFY1, TFG, ZAP70, NETO2, CIT, SAR1B, PAN2, ZNF670-ZNF695, TTLL4, DYNLT2,
ZNF620, MACO1, APOF, RAB1A, SQSTM1, CIDEC, PLCB1, VHL, SPG7, TMX1, VPS35L, PANO1, CLN8, ARL15, INSR, GTF3C3, RELCH, FBXO22, LFNG, PGLS, NT5C3A, POLR2H, GATM, ALG1, MAP4K3,
ENC1, SMARCA4, KIAA1217, PBK, NOB1, TMEM167A, DPP9, TMEM143, OIP5, TNFRSF14, DCTN4, UBAP2, CDC25A, LIN37, GCLC, HDAC7, NBPF12, GLRX5, RPL15, OSGEP, RAB7A, CREBRF, RLF, WDR5B, CD40,
MARS1, CFI, AOX1, FAM234B, PRCC, LMBR1, TMEM170B, CHCT1, LRRIQ3, NUDT5, USP32, GPR6, PAQR4, UBR7, GSAP, MMD, LBR, CAPRIN1, YLPM1, HMBS, KIF25, RNF7, TMEM33, LYVE1, LMBRD2,
APBB2, PEG10, LRRC9, UMODL1, MBL2, ITGB1BP1, RELT, KLLN, DEXI, RHBDF1, CDK5RAP2, EIF2S2, SH2D5, PEBP1, ANXA9, USP30, AGO1, ARL14EP, MED17, GMEB2, ABCA4, ANKFY1, METTL15, SGMS1, C2,
PIGH, IKZF4, TICAM2, ARHGEF18, RADX, CLK2, PUS7L, MTMR4, STAP2, ATP11A, SF1, C12orf43, PELO, TNPO1, PKP2, NUP58, ZG16B, ZCCHC7, HNRNPA3, SPAST, MBTD1, NUP205, PTPN18, GTF2H3, TBX3,
LGALS3BP, ISG20L2, PLEKHA2, THEM4, OR2F1, SVIL, DDX25, TSNAXIP1, LHB, MBD5, KSR1, ACTN1, TMEM43, MAP3K14, HIKESHI, CLUL1, CDT1, CP, BRAF, DSTN, MIER3, TMC8, B4GALNT3, HINT3, TBX15,
D2HGDH, HIBCH, LARP4, PRKDC, POLR1H, ZNF789, PMFBP1, GLT8D1, CEP83, ATP2B1, C14orf93, ITPR2, ADH4, EIF2S1, OSBPL3, PIK3R4, OFD1, STAT4, NAE1, PTP4A3, SNX16, KDM3B, DNAJC25, MRPL51, MUS81,
MISFA, PCCA, CHD1, ZNF524, SEPTIN10, ALDH6A1, ZNF263, RAB33B, HMGA1, RBX1, ZNF155, SYCE3, SLC5A10, CYP1A1, JMJD1C, TMEM141, SFT2D3, ELOVL1, PSME2, MLST8, SPHK2, LRP1, PBRM1, P3H1, PAWR,
CNPY2, FGFBP3, DTYMK, GRAMD1C, TMEM123, FBXO45, MYRFL, RADIL, POLR1F, MDN1, UBR2, RPH3AL, PRMT6, HSF4, ATL2, SNX3, ARID2, POLR2M, KIF11, STK11IP, PRMT5, SHOC2, POU2F1, TOR4A, NCAPD2,
SNRPC, XYLB, ASL, EVL, CYP17A1, ZNF780A, NHLRC1, TGFA, TRIO, HELB, SOD1, NAB1, MYBBP1A, PLPP7, PAM16, SUPT4H1, RCOR3, MMACHC, ZMYND8, SYNJ1, ARG1, RPRD2, KDM2A, G3BP2, RPLP0,
ATPAF2, MTRR, AAGAB, UVRAG, YARS2, MIER1, YIPF1, BCL2L2, ARHGEF12, TIRAP, SKAP2, ANKRD20A3P, TNXB, USP22, HELQ, WBP2, TAPT1, SLC39A7, DDX23, TRMU, NME2, TAF1C, DENR, RNF166, CLK4,
JUND, RBM17, SAP18, SARNP, COQ5, PLXDC1, TRIM26, ATAD2, C19orf38, SYP, TMEM132B, MZT2B, TAF5, COQ10A, KANSL1L, CILK1, SNX10, TMCC3, DDOST, UBE3A, ZNF268, NFIA, ETFB, PLA2G15, CMPK1,
SEPTIN8, TTC5, H2AC7, KMT5B, COMMD8, PAQR8, AVIL, COX16, CMC2, PLEKHO2, GATC, UBASH3B, IPO13, CDK14, ZNF346, UNC79, PIH1D1, SMARCD1, GATAD2B, HSD3B7, CEP89, RIMOC1, ABCC12, INTS13, ARID1A,
SPICE1, FBXO8, NECTIN3, UBL5, SERPINC1, CNNM3, ID1, YIPF2, CYB561A3, ITGAV, ST20, FAM120AOS, VAMP8, RIPK2, SH3BP1, THBS4, STEAP1B, NSUN7, RPS6KA5, UQCRQ, UBE2G2, SOD2, C12orf76, SRARP, BRIX1,
COTL1, SCAF8, MYL12A, ZDHHC4, ELF2, ZNF260, VIPAS39, USP37, ZNF827, FBN1, KIAA1958, EMC4, SORL1, DAB2IP, LCMT2, PTPMT1, C21orf91, TARS2, MIA3, RFX3, HMGB1, GAMT, GSTM4, CCDC97, SALL1,
CAPS2, UTP15, ASXL2, TFAM, NRDC, FUCA1, VTA1, CSRNP1, PEX12, FCF1, SECISBP2L, DDX46, TBCB, LRTOMT, AMN, ZNF350, LAMTOR4, OPN3, PHAF1, SP4, DCBLD2, CLINT1, TTC27, DCAF8, SPAG1,
TNNC2, GDPGP1, CENPO, PLXNB3, ABHD11, EMC3, TXNDC15, WDR82, WDR44, MOSPD2, CSPP1, NUF2, MPND, ZNF843, ZBTB24, ALKBH1, TRAPPC1, MIX23, ERCC4, LRRC36, SMARCA5, CENPA, COQ9, HSPBP1, CCDC163,
SGTA, APOC3, ZNF527, FGD4, WWC3, GBA1, ZNF181, OPA1, RTF2, C7orf25, SLC19A3, NDST1, CD276, TASOR2, XPC, SOCS5, KRTAP3-1, GDE1, DOLK, CATSPER1, RPAP1, TOX4, CRYZ, PKLR, C1orf174,
MBD2, POP4, PSTK, GRK3, INO80, TCF19, PIGL, NSMF, C11orf98, ZNF107, SEZ6, ARSG, CDC27, ALG10, POLR2J3, UBE2B, KNTC1, CMTM8, PFDN1, NFIX, MCAT, TRNAU1AP, SLC35F2, SLC35A4, GTPBP1,
DCUN1D5, ISLR2, SMPD4, NLRC5, NDUFC2, FMO5, SEMA4C, MAP3K3, GPD1, PSMA6, AFP, TMEM116, MAD2L1BP, PLSCR5, PLSCR4, G6PD, BTBD3, MITD1, STX3, CASZ1, SRP72, C8orf76, FAM135A, ARRDC2, CD86,
TUBB, PSMB9, DPCD, TTC19, ZNF501, APOB, IKBKG, FBXO25, RDH11, NDUFAF6, ASB3, ZNF585A, FUCA2, TEX30, PLD1, PNPLA6, NKX3-1, ENGASE, DOP1B, UBE2V1, IFFO2, NFIL3, PIPOX, JMJD7, LAMTOR2,
TSGA10, PCDHB16, DEMA1, PDE12, NDRG3, MLLT1, GUSB, MTRF1L, AHCYL1, SPTBN1, MPPE1, ABCD2, ZNF579, TMEM232, CLIP1, NDST2, LSM1, PDCL, RUNX1, GNB1, STAT3, TSTD2, SLC75A1, FBXO34, THRAP3,
LSM12, NAF1, TOR1B, E2F4, FOSB, STAMBP, CYP51A1, STX16, EML2, ZNF398, TAFA5, CLDN19, NAA30, MTIF3, DNAJC24, SMAD2, HSD17B14, MTFR2, TSEN34, C4orf46, TPCN1, FLYWCH1, ANAPC2, C3orf52, BRSK1,
KHDRBS1, LAS1L, PCED1A, PLSCR3, INTS10, ZDHHC5, SPRYD7, NRBF2, BOD1L1, RANBP9, THTPA, FASTKD2, CNOT12, CEP57, MBNL3, MCCC1, GUK1, LRWD1, ZBTB43, ISL2, CDK19, TRIM46, VAC14, HERC1, PON1,
SNX30, ZBTB1, TDRD3, MKS1, PLEKHA4, JMY, NSUN4, ZNF436, ATP5MK, MMS22L, PLEKHF2, TRIM21, SLC23A1, HDAC4, ASDURF, INPP5B, GLRX, SIGMAR1, SLC35F5, DHRS7B, RABEPK, PTP4A2, FSCN1, MCM9, HSD17B6,
ATR, SARAF, HYKK, MLF1, FHIT, ZNF223, LRRC59, SSR1, AKTIP, FH, SLC39A6, ABHD2, GABARAP, CCDC117, ING5, SHLD3, PTRHD1, ZC3H4, LIMK2, ANKRD17, MYBPC1, NEURL2, TECR, MYH9, HTD2,
GATB, STON2, SLC35D4, MYORG, CCNH, PLD3, TBC1D17, ZNF680, CDK4, EIF1B, CISD1, DOC2A, C4BPA, TMEM45A, RPS4Y1, APOBEC3B, UBXN6, GID4, MCRIP2, CCDC25, SLC2A4, DHX36, PHF20L1, CEP43, DNAAF11,
KHK, TRIM67, ADCY7, XRCC3, ZNHIT3, SNX1, ZNF691, DDX3Y, C18orf21, MAPK8, ZNF177, AURKA, DPP4, MRNIP, SPG21, DNAH11, FCHSD1, BCL2L11, RNF103, ARMC9, BST2, POLR3GL, ZNF148, PRKN, CEP250,
TATDN3, EMC1, RRP7A, OMG, MVB12B, ZNF134, KMT2B, NDUFC2-KCTD14, TOMM6, ANO8, SPOPL, ZNF205, LARGE1, HOXA13, MYC, TNFRSF21, NABP1, ARL2-SNX15, PPARD, NCOA3, PAPOLG, FZD5, GTF2E1, NDRG4, ST13,
CRTC1, EFCAB11, RPS3A, AMPD2, IDI1, RNF38, PIGM, CD46, DAAM1, LMF1, WASHC3, C1RL, ATP5MC3, PLSCR1, EEF1D, SNAP47, CYP19A1, GRIA2, RNASE11, MRPS2, SNX21, NEDD4L, RANBP2, KIF16B, TJP3,
SARS1, TSPYL4, KIFC3, SRGAP1, G6PC3, ZNF185, HYOU1, DUSP12, CTSL, LAMTOR3, AFF4, IYD, ZNF24, SLMAP, GUCD1, FBXO31, NCDN, C1orf52, PDE4C, EEIG1, PWWP2A, SERPINB6, EPS8, C5orf47, MYCBP,
WASHC2C, CASD1, ATL1, SLC7A6OS, PLEKHG5, CXCL17, GFI1B, PLD2, MRPL10, TMEM256-PLSCR3, EVI5L, ZNF567, ALPK1, RCN1, BPTF, ZNF92, MEGF9, SMIM10L1, ARRB2, SEL1L, ZNF296, UGT2A3, ZNF213, KLF6, CD274,
ZFAND2B, GMPS, FOXO3, PRRT1B, PLCH1, PPP2R5C, TM4SF5, ANGEL2, CYP20A1, GRM1, CEP350, FITM1, RPL26L1, USP8, SH3YL1, STARD6, SLC18B1, PANK4, PLEKHA7, TZMP1, MTA2, OCIAD1, LUC7L2, DYNLT2B, CCL27,
RAF1, UBR4, UBE2Z, ALG10B, ZBTB10, PTMA, SNX17, MMS19, YJU2, APBA3, CCDC9B, PIK3R3, MBLAC2, CDH24, HNRNPA1, PCDHB8, FUT5, SCYL3, CHMP4A, ADAMTS6, GCNT1, SERF2, ANKRD40, MRPL33, PPFIBP2,
GREB1, HACD3, DHX37, AHRR, TBL1XR1, MEMO1, ST3GAL1, TRMT61A, ZBTB38, LPIN1, SNTG1, GHRL, MVB12A, GTF2H1, TANK, TPMT, CFAP36, PARPBP, LRRC75B, WDR89, FRA10AC1, TSC22D4, RIBC1, CENPK, FOXK2,
GATAD2A, GLS, UBXN2B, CWC15, TLCD1, ABCD4, SLC38A11, BMP1, JARID2, EFNA1, MSTO1, AP4B1, FBXL12, WDR70, RAPGEF5, PLA2G4B, DMXL2, PRKRA, GVQW3, GPATCH8, TCEA2, TRMT5, ZNF280A, PI4KA, ADPRM,
HOMER1, SIK2, GGT1, LYRM7, FAM216A, RNPEPL1, PRAP1, PRDM10, NIPAL2, C5orf22, TNFRSF11A, ADAT3, PPP4C, MOB4, RGS2, STT3B, DNAJC30, PPP1R13L, AASDH, PLOD2, PPP1R16A, DIXDC1, FAM117B, MCFD2, RAB42,
GTF2H2C, HIBADH, EEF1AKMT4, ZNG1B, EARS2, INAVA, PNP, REXO4, BPGM, SLC27A2, TRPC4AP, FRAT2, ATXN7, CAMTA2, AGFG1, SRBD1, C2orf92, TFEB, TXNL1, C1orf74, CEP85, GSTA4, RALGAPB, BLOC1S4, OTULIN,
CCDC144NL, DLX2, NFYB, SEH1L, KDM8, PRLR, MTDH, POM121L2, KLHL42, ATXN2, TMEM184A, CHCHD4, PIGB, CRIPAK, GET1, SNAP29, LIN7C, POGLUT3, FUBP1, MALT1, FKBP2, CGRRF1, YBX2, GCDH, ITPKA,
METAP1, TTK, CCDC125, PDK2, ITGA7, RNF146, OVGP1, ZWINT, CYP46A1, SLC9D1, TLN1, EIF2B3, RSL1D1, RAI14, RAD9B, ZSCAN21, DPY19L1, IMPA2, AHR, ZNF160, NAV2, CLN6, TTC32, ZFR, ZBTB33,
WRNIP1, MICB, BBC3, RHOBTB3, CTSC, PKP3, NUCB1, ZC3HAV1, PPIA, ZNF549, COG6, ARL8B, HARBI1, NCOA5, SAMD4A, SP100, CEBPZOS, CRYZL1, ASAH1, ACSM2B, KALRN, NAT8, PSMD7, SSNA1, WDR11,
ILKAP, SP6, ZNF217, KYAT3, BATF2, DZIP1, ZMYND11, ASPM, RPRD1A, CUEDC1, ANAPC10, ATG16L1, OXNAD1, IGBP1, DHRS7, LDHD, LYPLA2, SLC12A4, EEF1E1-BLOC1S5, ESYT1, COX10, DDX18, ZNF561, EHHADH, GSPT1,
GCFC2, TMEM177, EEF1AKMT3, ADGRG6, METTL5, IL34, RPS12, TXNRD2, AKIP1, M6PR, AKIRIN1, CSAD, CTSH, COLEC11, RNF14, BAG4, NCOR1, HNRNPM, PAPOLA, VPS72, TMEM272, PDCD10, RRP15, SCGN, RO60,
BRD2, MRPL38, BCAS1, ABHD12, CDK5RAP1, TNS3, POTEF, SON, STRADB, GPS2, FANCM, KANK4, DHX30, USP42, DCUN1D2, TAS2R19, H2AC21, OGG1, SUCLG2, CRISPLD2, DYRK4, TBC1D13, CALD1, LACTB2, SAP30,
CD163L1, EML6, SAAL1, MBTPS2, GALK1, PYGO2, ZNF37A, VPS18, SERTAD2, ZRANB2, EHD4, PGC, PRMT7, SPCS2, ANKRA2, CDCA2, GPR35, UVSSA, ERLN, DCHS2, FSBP, TM7SF2, TMEM120B, LEKR1, TLE1,
ATG14, NCBP2, ANKRD18A, DYNLL1, TSFM, SMC5, ABHD3, SP3, SAXO1, SYT17, HHAT, GPX1, PHLDB3, ODR4, POFUT4, RAB27A, SETDB2, SERP1, PTAR1, THAP4, SCNN1A, WFDC3, MLLT6, SLC41A1, SUMO1,
POFUT3, MAG, ORC4, DECR2, ELOVL5, PUS1, ETS2, INPP5F, RAB3C, SDAD1, MAP2K4, EML1, EVA1A, TRA2A, COG8, PGAP4, PPP1CA, MRPL22, LRRCC1, MDH1, C5orf63, SMIM14, LAP3, ZNF425, SLC47A1,
NELFE, MIPEP, RNF31, FILIP1L, ZNF136, FGG, SLC6A6, GDF9, YOD1, GPR137C, HSF2, TEFM, ANKS6, XPO1, KRTDAP, TSPAN19, RBM28, RSBN1L, IVNS1ABP, RSPH10B2, ZCWPW1, TSSK3, PGCKA1, ATP9B, CCP110,
IFTAP, SLC25A39, RDH14, DFFA, PLA2G4D, PSAT1, TMEM98, TMEM41A, ZNF226, RUNDC3A, NLRX1, DDIT4, ATOSA, CDC26, RPS7, RHOG, ZC3H11A, PUS3, CCDC137, CATSPERG, CANX, UBTF, IL17RB, ENDOV, SPRY2,
RTKN, S100A14, RPL23A, ACOT9, HNF1A, RUSC1, DNAH10, RPS14, PHLDB1, RAB3GAP2, KMT5A, XRRA1, PNN, EIF4E2, LSM2, ERCC6L, FASTKD5, RPL7A, SLC15A4, TNKS2, CEP290, PPP1R9B, STX5, FBXO15, STK4,
PRKACA, EIF1AX, AP1AR, CPSF1, TGM4, DDHD2, SLC25A13, SNX14, RIOX1, SMG1, PGD, EPG5, UBN2, METTL2B, FIBP, NFKBIE, WARS1, NBPF3, NOSIP, KLHDC4, ZCCHC24, TXNDC16, PLEKHB2, SARDH, LMAN1L,
GRAMD1A, RAMP1, BAIAP2L1, PET117, NUP188, MMRN1, C19orf12, AANAT, TRAK1, TPM4, MTPN, KLHL28, NEK2, HECTD3, BRPF1, SPTLC2, SEC22C, DCXR, IFT46, ITGB4, JUNB, ZNF473, TWSG1, TDRD10, MED23,
TRAIP, SLC16A3, GLUL, GEMIN2, TRAPPC2B, IPO4, PDIA5, PTCD2, STRAP, ACSF3, GPRC5C, BTG2, UEVLD, NDE1, STK25, ARSL, FTO, BRINP2, DCAF1, NOC3L, MGST2, RPE, PDCD6IP, GPSM2, SAC3D1,
FBLN1, RAPGEF6, PPA2, LCA5, ARHGEF3, CLASP2, PDS5B, ACSM3, F7, SAXO6, TRABD2A, UQCC5, TCEA1, POFUT2, EIF4EBP2, ZNF285, PDIA4, PPP1R9A, CCHCR1, CALCB, SLIRP, ALG11, EPS8L3, VCF1, COCH,
EFCAB14, NCMAP, APOL2, ZNF669, ASF1A, TBCEL, CDK12, PGAP2, CSTF1, HMGB3, TMPRSS6, GPRC5B, ITIH3, PTPN6, FOXA3, SAMD15, USP1, RAD23B, RFC3, MRTFA, TMEM8B, EXT2, SRD5A1, MAPK11, AKAP8L,
RTCA, FANCC, CCN1, KRABD2, SUN2, CYB5D1, DLGAP4, FAU, SMAD3, SLCO3A1, VAMP7, MIB2, PRXL2A, RPL24, CSK, PURA, CCDC68, WDR55, CIB2, TTC8, SPG11, TLNRD1, EIF3G, LRRC28, ATXN1L,
CTH, LOX, FAM168A, PARL, EXOG, CHGB, HIVEP3, VSIG10, STK17A, ATP23, VPS28, TTLL5, PPHLN1, SPECC1, ISG15, TPCN2, FHIP1B, ADD3, ATE1, NDUFAB1, RPH3A, STAU2, BTK, SCARB2, MARK4,
AKAP17A, STARD3, FIP1L1, TTR, SLC7A2, RGS5, GDI2, TMEM41B, BHMT2, SMYD2, COPS2, PSMA1, AP1G2, NSFL1C, ZNF746, PPP1R10, SPEF2, DUSP9, WDR76, FER, SRRM2, KDM4B, LSM6, PRCP, CBLN2,
GOLGA8B, PSME3, WDR19, UBALD1, NLRP1, PRND, PUM3, HYAL3, SLC22A4, COX17, HLA-C, VARS1, WHAMM, KDM5B, CEP152, PABIR2, TAF3, NR4A3, PCDH9, TUT4, TEN1, COL27A1, FASTKD3, SAGE1, SMIM24,
ZNF292, GAS2, TMEM230, UBOX5, SCAP, FRMD6, TEX261, CWF19L1, OPRM1, ABT1, EEF2K, ATRIP, ELMO1, C6orf52, ATG9A, NOP14, TRAPPC6A, EXOC3L4, RNF5, SLC35B2, SPAG16, ADSL, LSG1, DGUOK, DNMBP,
PSMB8, MARCHF8, DOCK7, CNP, KPNA5, GPBP1, DNAJC17, RASAL2, AJUBA, HSP90AB1, ABCB6, RPS6KA1, FKTN, CEP44, TLE3, SYNJ2BP-COX16, MYOM3, ZNF610, COG2, ISCU, GON7, TRIM47, MARCHF10, NUDT16, GSTCD,
SEC13, APEX1, FXN, ATF6, ZFP30, GNA13, ALG6, GRSF1, AMZ2, FBXO48, TBP, SNX33, CMTR2, ZNF688, XTBD1, POLD2, STXBP5L, CEBPG, REG4, MTCH1, RPL36A, PPP6C, ZSCAN9, RNF123, EPHA10,
MPHOSPH6, WNK1, TMEM150A, DDA1, FBXL4, EFNA3, PREP, EXPH5, HNRNPUL1, KLHL12, GKAP1, SESN3, ZNF503, AZI2, PHF19, BICDL1, ZBTB41, CHP1, DOCK5, LIN9, BRSK2, PFDN4, UBE2C, EEF1AKMT4-ECE2, TPST1,
CPQ, NFATC3, FAM177A1, ZNF212, AFAP1, ELK1, APOOL, TPP1, IFT38, IST1, GNAI2, CLUH, GLS2, ADCK5, DIMT1, ZGPAT, KDM4C, CRYL1, BRWD3, FASN, HSD11B1L, USPL1, RFC2, HES1, ANAPC4,
CNOT11, METAP1D, ENPP3, EFHB, GNAL, PSAPL1, TMEM161B, MPZL2, LEO1, DSP, ENDOG, SSTR5, MNAT1, HSF2BP, ALG3, LURAP1L, CELSR3, CTNNA1, CTDSPL2, TNRC18, PSMC5, SLC38A6, BFAR, PLCD3, CFAP69,
SCOC, GLCCI1, ZNF613, ZNF234, BLOC1S5, GJB1, RAB8A, COL4A6, ALKBH8, SZRD1, CLDN1, ZNF385A, MAP3K11, CFAP299, ARHGAP40, MPZ, KAT5, FAAP24, SH3BP4, CDC37, SEC63, TMEM101, SIGIRR, TPK1, MCOLN1,
DNAJB9, ELK4, PSMC6, CDHR3, MRPS33, ZNF526, TES, PEX11A, PNPLA8, S100PBP, UQCC1, MYBL2, N4BP1, H2AZ2, PSMD6, NANOS1, ZNF624, ARFRP1, ZNFX1, ECHDC2, TCIRG1, KLF13, TMEM67, TOMM5, AGAP3,
ZFP14, RPS19BP1, CCL20, ARL5B, SLC9A8, PPL, GOLT1A, RPGRIP1L, CYP2J2, PSMD11, H2AX, SNRNP35, MCM10, EXOC4, VNN3P, FAM86B2, ALKBH3, RPS26, ZNF625, SLC43A1, TTC7A, B3GALNT2, FREM1, SNX29, AAR2,
LARP1B, MAFK, EIF2AK4, RRAGC, POLR3D, COPB2, LEMD3, HEXB, RBAK-RBAKDN, ZNF766, MTREX, C2CD5, TSPYL2, TMED1, WWC1, HNRNPF, UBE2J1, MTSS2, RPL17-C18orf32, KIFBP, UBE2D2, ATAD5, BUD31, SYNM, EDC3,
TRIM33, TNS2, METTL22, CREB5, SLC11A2, AZGP1, MYBL1, SPIRE2, PSD3, KIF20A, AIG1, BBX, SNX19, PRKAB1, TRMT1, BORA, CENPQ, VRTN, ABCC3, TCF7L2, CNEP1R1, SYCP2, NAA80, KRT8, PTK6,
PPIB, WDR36, KIF2C, HPD, SMIM10L2B, DYNC2H1, PSMB6, MET, MSRA, PYROXD1, FNBP1, BICD1, RRN3, HRH3, ANKRD50, KMT2A, TMED8, KAT8, CCNL1, CACUL1, MBOAT7, HADH, C8A, GYS1, BORCS8,
CTXN2, SLC2A11, HSPA4, ZNF695, ABLIM2, ATIC, GOT1, ERH, SEPTIN1, FAM86C1P, CEP57L1, UBA7, SPATA7, DHPS, ZNF844, TMEM120A, IFT74, PRAG1, BRCA1, ANKRD1, DIS3, AASDHPPT, BTF3L4, ACYP2, RNF114,
PRXL2B, RPL37A, PRKCD, IQGAP2, ADAMTSL5, AGT, HNRNPA2B1, PTCD3, ZBTB22, RFC1, ARHGEF16, VAMP4, ERI1, CSNK1G3, TMTC4, RLIM, MAST3, STRN, SYNRG, RPS27, FAM53B, FABP5, BLOC1S5-TXNDC5, LAMB2, NDUFA12,
TMEM168, RPS6KA3, EIF5A, EIF3B, RAB31, THAP2, GON4L, MAP2K6, ASNSD1, CIMAP3, TOMM40, DDX47, SPATA1, PPP3CB, EXTL2, EXOC2, TIMP3, TMEM183A, TMED6, ZNF286B, CALB2, STXBP4, ZNF12, VPS13C, RESP18,
ALS2, ANXA2, ZNF583, RANBP1, ELMOD3, TUBB3, ADNP, RGS20, PLEC, VWA1, KIF18A, SEMA6C, HRCT1, JRKL, METTL9, PDPR, ABCC11, ABCD3, SART3, C4BPB, ACOX1, PCNX4, MRPL49, SLC2A2, FOSL2,
EIF5A2, PEX14, SRSF1, SF3A2, ZNF862, DHX16, ZNF224, HPN, NAA60, MCRS1, AIF1, CDH23, FUT8, TXNDC5, ERG28, EP400, E2F7, ZNF703, ALOXE3, CCT2, RAP1GAP, AHDC1, PARP1, DNAAF6, MYO19,
SPHK1, SPSB2, RAB18, SAE1, KIAA1586, STMN3, TMEM256, ZC2HC1C, CSTF3, CHI3L2, PTPN2, ABCC4, AKAIN1, AFM, FBXO44, NEMF, KIF2A, CAP2, ODAD4, SEMA3D, ABCA3, FBH1, TBC1D1, SPOP, DNAJC10,
ZMYM1, ADISSP, SLC25A30, PARD3, HECTD1, SNAPC1, ZNF235, ACOT7, ACBD4, NR1H2, EXOC5, SMIM10L2A, ZNF461, ASAP1, ZNF781, ANKRD12, NIP7, IARS2, CYB5R4, C2orf68, PPFIA3, HTR5A, BCAS3, ZNF684, KAT2B,
CNIH3, STAU1, CIRSR, BTBD18, SLC61A1, NUP93, PYCR2, DONSON, ACVR1B, CAPNS1, FGFR1OP2, NKAPD1, GTF2A1, MAGI3, SIRT1, UQCC6, SORT1, SYBU, CLIC4, ERC1, CNOT8, C9orf85, THUMPD1, TOP1, BTG1,
ARNT, NUAK2, SLC4A7, SKP1, BIRC5, NOL9, NSUN6, LRPPRC, HAUS3, NBEAL2, PTPRG, LGI4, SMPD1, ZNF674, KDM4A, KIF12, TRIQK, DOK6, EPHA2, DLX1, GEMIN7, AQR, CTNNA2, YPEL5, ZNF382,
HHEX, PPARGC1B, TAMALIN, ARID5B, ZNF71, APOBEC3F, ZFYVE27, CYB5D2, MYO1B, MIDN, ABCE1, SLC25A20, TMEM126A, FNBP4, PEX3, TIMM44, ZNF821, AKAP10, FEM1B, TRNP1, GGPS1, SNUPN, RUMY1, ZEB1, AFDN,
COL4A5, C22orf46P, UBE2Q1, CAPZA1, PURB, FBL, REV1, MSH6, PEDS1-UBE2V1, CARD8, RNGTT, RPA2, SDC1, SLC5A2, BMP4, GGT7, ZNF775, DLG2, ANO3, INO80C, P4HB, PHLDA1, RAB43, TMLHE, OXR1,
USF3, TSC1, C19orf47, TNNI3K, VEGFA, COPS9, RNASE4, GPN3, LUC7L, ZMYND19, ITGB5, NUTM1, SEC24A, MED14, MLKL, IMP3, CREBL2, ANGEL1, GTPBP2, SRRT, KMT2C, LTB4R2, SLC2A4RG, GAS2L1, ORC5,
DDX55, SKP2, EXTL3, ANKRD62, DNAI1, STXBP5, ZNG1F, ZFP36L1, AFTPH, SCAND3, LRRIQ1, PKD1L2, ZSWIM6, TDG, STXBP3, CCDC171, CHCHD10, KIAA0319L, GPKOW, RASGRF1, AMBRA1, ZNF512, PLG, BACH2, PRLHR,
DNAJB4, SAMD8, DHX29, ALKBH2, TBC1D20, WDR41, STARD4, ZNF26, SSR4, HERPUD2, ZNHIT6, NSMCE2, TRMT2A, SPACA5, DNM1, PCMTD1, NADK2, MARCHF2, KLHDC7A, SDR39U1, TTC13, RAP2A, ORM1, KIAA0232, UGT2B7,
SRPRA, STK38, ATP5MC2, IGSF23, TBC1D31, PKD1, LRRC58, YJU2B, FTH1, GSS, CASKIN2, ARFGEF2, NUFIP1, TNFSF4, RABEP1, ACACA, IRX3, SLC25A32, ABCC10, DRC8, MZT2A, THOC7, HUWE1, TMCC2, ZFYVE21,
WNT3, BAIAP2, ABRAXAS1, SLC36A4, SYMPK, GOSR1, SERPINI1, B4GALT5, CCDC57, CCDC150, SH2D6, STAG1, POM121C, TRIM52, ZNRF3, AHCTF1, TTC34, AMN1, SLC49A4, SNX31, BRCA2, ADPGK, NCAPG, MED12L, FICD,
CASC3, PDZD2, ZNF133, CD8A, DLC1, CHRNA4, PRELID3A, MCCC2, ZNF83, FADS1, TM4SF4, ACTR8, GNL3, SLC25A11, SLC39A13, OSGIN1, COX19, CREBZF, NRDE2, BRME1, LRP6, STYX, GOLT1B, RGS14, MLH3,
SLC71A3P, MST1, DNM1L, MEAK7, MRTO4, SLC39A14, PARM1, LAMA1, ATG101, ORAI3, KDM5D, DCAF17, STX6, POMGNT2, AIP, PKM, SLBP, ERCC1, ADAM17, CLDN7, SPATA12, DPF3, PDE4DIP, CCDC196, GRHPR,
WDR87, USP2, POLR3C, PNISR, CENPE, WBP1L, SNRPB, LANCL1, TAOK3, RNH1, SPAG9, CASP8, TIGAR, CHEK2, PAQR6, ST3GAL2, ZNF708, DPAGT1, ZNF430, ABCA8, INTS4, BSDC1, MTFR1, SOAT2, TOR1A,
UAP1, BMP6, PEX2, CBX8, ZNF280D, RFC5, NEIL2, CYB5B, MICOS10-NBL1, ZC3HC1, ANKRD37, RALA, KIAA1671, KIF13A, POLR3E, DGCR6L, PTEN, DGKA, GPR37L1, CA5A, PSMD5, NUP214, CNOT1, TCAF1, LASP1,
IPMK, MAST1, AP1M2, PLK2, ZC3H13, CC2D1A, SATB2, FRG1, AGL, OSTM1, CPSF3, CRYM, STX8, TPM1, DCTN5, SCAF4, CTBS, MOGAT2, RBBP6, REXO5, MRPS26, ZNF519, CTU2, INPP5K, PJVK,
PIGK, GCA, ZNF791, SS18, KAT14, HARS2, PRPS1, RBM45, PON3, TLDC2, B4GALT7, LRIF1, ARB2A, MYCL, WDR1, COMMD2, PEX11B, ILK, MRPL35, COX5B, CDS1, PSMA5, STIMATE, CBX1, TSPAN1,
DMKN, ACLY, TMEM263, ANKEF1, VWA8, TPR, PGBD2, PTPN1, WDHD1, ZNRD2, EZR, ROBO3, TAOK1, KIF14, RND2, CLDN6, INTS6, ALYREF, SCN2A, FAM174A, CCDC138, MGAT4A, ETF1, DCTN3, RAMP2,
TNRC6B, ASNS, HAUS6, NUDT2, PALB2, AMPD3, EHBP1, REL, TP53BP1, STEEP1, GPR107, ZNF888, GDAP1, RAB29, PCED1B, CIP2A, NAA40, TMEM144, U2AF2, TRAFD1, USF2, UBALD2, FRY, MCM6, FOXO1,
MTX3, ARG2, USP54, HUS1, KLHL5, KIAA1191, GET4, DHX38, ZNF507, ZC3H6, ZNF420, DDX19B, COG1, ENKD1, GORASP1, AADAT, NME1, TRA2B, CDH15, ADPRHL1, PABPN1, INIP, AGO3, DNAJB6, ZNF611,
WTIP, LRRC40, EYS, ZNF605, TEX264, CRY2, DSE, GLA, MRPL39, NKIRAS1, TMCC1, LRRC15, TMX3, RABEP2, STAB1, ITGAL, FLAD1, PHF14, TXNIP, VWC2L, H2AC4, ATM, TMEM231, RHEBL1, ARHGAP1,
DYM, TULP3, PREPL, GCHFR, UQCRB, EXOC7, DCAF5, DCAF6, PSEN1, POLR2B, C6orf89, ATXN7L1, SP5, INO80B, LRRC47, THOP1, GPT2, ACTB, NUFIP2, GATAD1, NEDD9, ARHGDIB, CFAP65, SMTN, FMNL1,
KRTCAP2, ENTPD8, CPLX2, LRRC4C, DDAH2, BPIFB2, OTUD7B, RSPO2, USP53, TIMM17A, CEP20, UIMC1, NDUFV1, CYP4F12, STAR, SLC67A1, POLR2A, CFAP20, MFAP3, ZNF580, LMBRD1, TOM1, SRF, GLIS2, PGAM5
